mitochondrial DNA repair
Candida dubliniensis CD36, Gene Ontology annotations

The process of restoring mitochondrial DNA after damage.

Identifier: GO:0043504
Parent terms: is a DNA repair; is a mitochondrial DNA metabolic process
Aspect: biological process
Evidence codes: IEA electronic annotation

Genes annotated directly (1):
- PIF1 (DNA helicase): acts upstream of or within, IEA
